Organism: Rattus norvegicus
Source: Reactome, Enrichment Map gene sets
Note: members projected from human orthologs

Genes (41):
- Slc51a (solute carrier family 51 member A)
- Osbpl7 (oxysterol binding protein-like 7)
- Slc10a1 (solute carrier family 10 member 1)
- Slco1a4 (solute carrier organic anion transporter family, member 1a4)
- Akr1d1 (aldo-keto reductase family 1, member D1)
- Slc27a2 (solute carrier family 27 member 2)
- Cyp7a1 (cytochrome P450 family 7 subfamily A member 1)
- Cyp7b1 (cytochrome P450 family 7 subfamily B member 1)
- Slc10a2 (solute carrier family 10 member 2)
- Nr1h4 (nuclear receptor subfamily 1, group H, member 4)
- Acox2 (acyl-CoA oxidase 2)
- Slc51b (SLC51 subunit beta)
- Cyp46a1 (cytochrome P450, family 46, subfamily a, polypeptide 1)
- Slc27a5 (solute carrier family 27 member 5)
- Osbpl9 (oxysterol binding protein-like 9)
- Ch25h (cholesterol 25-hydroxylase)
- Alb (albumin)
- Akr1c1 (aldo-keto reductase family 1, member C1)
- Osbpl3 (oxysterol binding protein-like 3)
- Cyp8b1 (cytochrome P450 family 8 subfamily B member 1)
- Akr1c2 (aldo-keto reductase family 1, member C2)
- Stard5 (StAR-related lipid transfer domain containing 5)
- Cyp27a1 (cytochrome P450, family 27, subfamily a, polypeptide 1)
- Rxra (retinoid X receptor alpha)
- Ncoa2 (nuclear receptor coactivator 2)
- Acot8 (acyl-CoA thioesterase 8)
- Baat (bile acid CoA:amino acid N-acyltransferase)
- Fabp6 (fatty acid binding protein 6)
- Cyp39a1 (cytochrome P450, family 39, subfamily a, polypeptide 1)
- Abcb11 (ATP binding cassette subfamily B member 11)
- Hsd3b7 (hydroxy-delta-5-steroid dehydrogenase, 3 beta- and steroid delta-isomerase 7)
- Osbpl2 (oxysterol binding protein-like 2)
- Scp2 (sterol carrier protein 2)
- Slco1b2 (solute carrier organic anion transporter family member 1B2)
- Abcc3 (ATP binding cassette subfamily C member 3)
- Osbpl6 (oxysterol binding protein-like 6)
- Osbpl1a (oxysterol binding protein-like 1A)
- Amacr (alpha-methylacyl-CoA racemase)
- Hsd17b4 (hydroxysteroid (17-beta) dehydrogenase 4)
- Osbp (oxysterol binding protein)
- Ncoa1 (nuclear receptor coactivator 1)

Pathway: Bile acid and bile salt metabolism
Identifier: 10184461
